GO term: sialate O-acetylesterase activity
Species: Canis lupus familiaris
Database: Gene Ontology annotations
Description: Catalysis of the reaction: N-acetyl-O-acetylneuraminate (free or glycosidically bound) + H2O = N-acetylneuraminate + acetate.
Identifier: GO:0001681
Parent terms: is a acetylesterase activity
Aspect: molecular function
Evidence codes: IBA biological aspect of ancestor; IEA electronic annotation

Genes annotated directly (1):
- SIAE (sialic acid acetylesterase): enables, IEA; IBA
